Gene list: peptide N-acetyltransferase activity (GO:0034212)
Species: Danio rerio
Database: FishEnrichr library GO Molecular Function 2018
Set type: genes annotated to a Gene Ontology molecular function

Genes (11):
kat2a kat2b naa10 naa15a naa15b naa20 naa25 naa30 naa35 naa50 naa60
